Curated gene-disease associations, Comparative Toxicogenomics Database
Organism: Homo sapiens
Each line gives the genes, then the name.

ERBB2 (PMID 29044505) -> Neoplastic Cells, Circulating
COL4A3 (PMID 12631109); MYH9 (PMID 10973259) -> Nephritis, Hereditary
DIS3L2 (PMID 22306653) -> Nephroblastomatosis, fetal ascites, macrosomia and Wilms tumor
PHEX (PMID 9430241); POMC (PMID 3017235); SLC26A1 (PMID 20160351) -> Nephrocalcinosis
ACTA2 (PMID 20570839); CCL8 (PMID 20959327); COL1A1 (PMID 20570839) -> Nephrogenic Fibrosing Dermopathy
AVPR2 (OMIM 300539) -> Nephrogenic Syndrome of Inappropriate Antidiuresis
CYP24A1 (PMID 22337913) -> Nephrolithiasis
CLCN5 (OMIM 310468) -> Nephrolithiasis, X-Linked Recessive, with Renal Failure
INVS (OMIM 602088) -> Nephronophthisis 2
NPHP3 (OMIM 604387) -> Nephronophthisis 3
NPHP4 (OMIM 606966) -> Nephronophthisis 4
GLIS2 (OMIM 611498) -> Nephronophthisis 7
NPHP1 (OMIM 256100) -> Nephronophthisis, familial juvenile
CD151 (OMIM 609057) -> Nephropathy with Pretibial Epidermolysis Bullosa and Deafness
NPHS1 (PMID 18256598) -> Nephrosis, Lipoid
NPHS1 (PMID 10792613, 11012881) -> Nephrosis, congenital
SPINK5 (PMID 20657595); ST14 (PMID 20657595) -> Netherton Syndrome
PHGDH (OMIM 256520); PSAT1 (OMIM 616038) -> Neu Laxova syndrome
CXCL8 (PMID 11280320); SCN8A (PMID 23382806); SCN9A (PMID 23382806) -> Neuralgia, Postherpetic
NEU1 (OMIM 256550) -> Neuraminidase 1 deficiency
CTSA (OMIM 256540) -> Neuraminidase deficiency with beta-galactosidase deficiency
VPS13A (OMIM 200150); XK (PMID 11761473, 8619554) -> Neuroacanthocytosis
XK (OMIM 300842) -> Neuroacanthocytosis, Mcleod Type
NAGA (PMID 2243144); TECPR2 (PMID 26555167) -> Neuroaxonal Dystrophies
INS (PMID 21911655) -> Neurocognitive Disorders
RHOA (PMID 31570889) -> Neurocutaneous Syndromes
NRAS (OMIM 249400) -> Neurocutaneous melanosis
FOLR1 (OMIM 613068) -> Neurodegeneration Due To Cerebral Folate Transport Deficiency
PANK2 (PMID 20629144); WDR45 (PMID 23435086) -> Neurodegeneration with brain iron accumulation (NBIA)
MYC (PMID 8761367) -> Neuroectodermal Tumors
KIT (PMID 15618851) -> Neuroectodermal Tumors, Primitive, Peripheral
FTL (OMIM 606159) -> Neuroferritinopathy
NF1 (PMID 25119042); SUZ12 (PMID 25119042) -> Neurofibroma
AXL (PMID 25551830) -> Neurofibroma, Plexiform
NF1 (PMID 21949590) -> Neurofibromatoses
NF1 (PMID 21501659); SPRED1 (PMID 17704776) -> Neurofibromatosis 1
NF2 (PMID 12136076) -> Neurofibromatosis 2
NF1 (OMIM 162210) -> Neurofibromatosis, Familial Spinal
NF1 (OMIM 601321) -> Neurofibromatosis-Noonan syndrome
NRAS (PMID 16239399) -> Neurofibrosarcoma
